Organism: Escherichia coli K-12
Source: Gene Ontology annotations
Aspect: molecular function
Evidence codes: IDA direct assay; RCA reviewed computational analysis

Genes annotated directly (3):
- murJ (lipid II flippase MurJ): enables, IDA PMID:29461535
- nhaA (Na(+):H(+) antiporter NhaA): enables, IDA PMID:28077870
- bamE (outer membrane protein assembly factor BamE): enables, RCA PMID:30442809

GO term: cardiolipin binding
Binding to cardiolipin.
Identifier: GO:1901612
Parent terms: is a phosphatidylglycerol binding
